Gene set: PMC3428949-supp Jem.20120910 JEM 20120910 sm.pdf-7-BMPR1A BMPR1A
Species: Homo sapiens
Database: Enrichr library Rummagene kinases
Study: PMC3428949
Set type: gene sets mined from supplementary tables of open-access papers
Resource: https://rummagene.com/

Genes (12):
SKAP1, REPS2, BICD1, ASIC2, NEK3, RABEP1, GPR176, ANKRD12, WNT3, GPC6, SH3KBP1, SERP2
